Organism: Homo sapiens
Source: Harmonizome dataset DepMap CRISPR Gene Dependency
Set type: cell line
Association: gene-cell line associations by sensitivity of cell line to gene knockdown
Measurement: relative cell proliferation

Genes (451):
SLC38A9 PLPP1 CMSS1 NKX2-1 VTA1 KAT6B GCM1 ZNF138 GZMK HSPB3 ASPHD1 ZNF736 ZKSCAN2 EVA1A SAMHD1 HS2ST1 TSHZ2 BORCS6 SIAH1 KIAA1755 SSR4 SUCO CBFA2T2 ZNF697 KAT6A
GUCD1 OR10G3 ZEB1 IL31RA SACK1G BEND5 SLC7A4 ATP6V1B1 MSS51 NXPH3 OR9K2 OR13C2 KRTAP13-1 NDUFS4 CCDC89 SERPINC1 PPP2R5D UBP1 MARF1 PADI4 ABCA8 NNAT SHANK1 UBR1 STXBP6
CACNG5 CEP68 FST ASH1L MCIDAS BPIFA1 CDC20B ZNF385B LCE3C AMZ2 ANKFN1 ADRA2B STX1B AQP8 DHRS2 TM9SF3 KLHL7 CHD6 PDYN ABCB9 OR11H6 ITGA2 METTL22 RNF43 CABYR
SACK1B PRMT7 TAL2 NFIC GIMAP1 MED12L CRTAC1 SNRK ZBTB5 WIPI1 DTX2 TMUB2 ZNF674 KRTAP12-2 TMEM26 FOXD4L5 FAM3D OR10J5 LRRN4CL PER1 GLYAT CHP2 ATXN2L TMEM217 TSC22D3
ZPLD1 CD300A JMJD1C ERP29 CIMIP7 IL25 DOT1L C8orf34 OR11H4 IFI35 XCL2 PLAAT4 GOLM2 LOC105375355 DUSP29 B3GNT2 PCDH11X DHX29 DQX1 GALNT18 IQCF5 RIPK3 CLCA1 MORC1 DLEU7
SP7 OR8H2 VCPIP1 TRPV4 OR5K3 APOBR BPI XAGE2 CCDC54 SPG21 CD300LB DOC2A MAP2 GPR52 ANKRD55 GXYLT2 SHMT2 DLG3 CTAGE1 MOGS DDI2 TMEM59L GIMAP6 ZNF479 OR10Z1
AP3M2 SRGN SLC22A17 RAB37 SPDYE4 TRERF1 TAGAP C8A SERPINE3 FBXL22 BRPF1 GDF15 OR2A25 PRKACG CYP8B1 MYO1H UNC13D MYH7 FREY1 SIRAL2 OR6Q1 ZNF679 TNFRSF19 APOF CUL7
ANKS4B CLIP2 GSTT2B CMTM5 RNF212B HOOK3 CDC25B SLC16A6 TTC23 MFAP2 ZNF446 SORT1 GFAP RARRES2 RBM23 NAA40 CACNG1 BLCAP DDIAS TMEM51 USP54 ADAMTSL2 PRUNE1 LCE3E EXTL3
CFAP107 TMEM165 SLC44A4 PHOSPHO1 RGS9 ASB16 CCDC106 MDFIC SHC1 SLC68A1 ELF2 CNBD2 ANKRD13D RPL41 OXT LNP1 MYH6 WBP1L OR52N1 ACTR5 CD53 PLEK FOXM1 PPP1R17 PSMF1
MMP15 IL6ST USP15 EXT2 SH2D1A EMB ATP2A1 ELOVL7 OR4E2 SDF4 TEP1 CHMP1A MYBPC2 RIOX2 TMEM248 ABCC10 GPM6A SPATS2 DSTN DDC SNX20 PRKCA KCTD6 SAP30L ZBTB10
GYG1 DPEP2 UNC13C PPY TTYH2 DDX4 IFNA2 UCN2 GRN MMRN2 SSR2 SLC22A25 VEGFC NEMP1 IYD CTNNA3 MYH1 KRTCAP2 DCTN1 PIGL ZBTB39 LRRC25 PLA2G12A SCN11A TRPV3
OTUD5 WFDC6 PEBP1 SPECC1L PLG MPHOSPH8 SEPTIN14 CNTD1 PLEKHG1 OR6C4 SAA4 EIF4H GUCY1A1 CBX6 CFAP44 VDR CILP SUN5 CARMIL3 SAR1A COLGALT2 TRIM40 TAF1L C12orf43 THNSL2
UGP2 WWC2 OR3A1 MAVS RUNDC3A BRD7 SLC35B2 TBC1D25 PLSCR4 SPN ANK1 FAM120A ITGA1 ZNF341 P2RX1 MYH11 KCNK13 HECTD1 CYP26B1 CXCL9 OR6N1 PRR30 LEMD2 TAPT1 DENND11
C7orf57 OR5AC2 ARL2BP LIPJ GTF2I FBXW10 SSC4D ZNF727 VAMP7 RBPJL DDX19B C2orf78 LCN10 TMEM171 SPINK6 PRKD1 TRABD2B WNK4 PPP1R9A RILPL2 ECM2 GSG1L L3MBTL2 CCDC66 SORBS2
NUDT2 TMEM45B GPR108 ACSM4 SSR3 SEMA3D OR6Y1 HAS1 IL36A TSNAXIP1 DEFB124 JUN CHGB BPIFB4 LIN37 G6PC1 ZC3H7A LCE1B ICMT TIPE2 VSIG4 SLC15A2 MYL7 SLC7A9 MYOZ1
GNB1 PTK7 SUOX RAET1L SERF2 TNS3 UXS1 ITGA2B RBM12 CACUL1 TNNT2 MEN1 CALN1 SIRPB1 OR5D18 GUCA1B NMUR2 AGBL4 GGTLC1 EPB41L2 VPS4A FSIP2 TPTE2 BPIFB6 ZNF157
ADGRE1 GSDME TNK1 NCOR1 NRG4 PLAA CFAP97D1 HASPIN POTEC STRADA PRSS36 COG7 CPNE7 RCC2 GALP OR52N4 LCE6A INO80C TMEM79 EFS GOLGA6L6 IL12B KIF4B ARHGEF15 NFE2L2
ADCY7 GLCE DZIP3 TRIML1 BRINP1 DNAH6 PIGT SMIM19 GNB5 AOX1 IL24 ODAD1 RAB14 ZBTB2 GREM1 PLCG1 TRAPPC6B PGLYRP3 TMEM119 OCIAD2 AP3M1 CANT1 LDB1 MEX3B BBC3
SULF1

Gene set: NCIH1648
Lung Adenocarcinoma cell line (Cancer Dependency Map)
Link: https://depmap.org/portal/cell_line/ACH-000766
